Organism: Rattus norvegicus
Source: PathWhiz, Enrichment Map gene sets
Note: members projected from human orthologs

Genes (7):
- Gnaq (G protein subunit alpha q)
- Gnb1 (G protein subunit beta 1)
- Hrh1 (histamine receptor H 1)
- Itpr1 (inositol 1,4,5-trisphosphate receptor, type 1)
- Nfkb1 (nuclear factor kappa B subunit 1)
- Plcb1 (phospholipase C beta 1)
- Prkcb (protein kinase C, beta)

Pathway: Temelastine H1-Antihistamine Action
Identifier: PW063837
